Organism: Caenorhabditis elegans
Source: WormBase anatomy annotations

Genes expressed here (4):
- egl-18 (Putative transcription factor egl-18): WBPaper00004833
- elt-6 (Transcription factor elt-6): WBPaper00040986; WBPaper00004833
- hcp-3 (Histone H3-like centromeric protein hcp-3): uncertain, WBPaper00005281
- nhr-2 (Nuclear hormone receptor family member nhr-2): uncertain, WBPaper00002779

Genes expressed here: WBPaper00040986 (4):
zip-8, myrf-2, F21D5.9, ceh-21

Structure: ABarapppaa
embryonic cell
Identifier: WBbt:0006074
Parent terms: is a embryonic cell
